Phenotype: abnormal triiodothyronine level
Species: Mus musculus
Database: Mouse Genome Informatics, Mammalian Phenotype annotations of single-gene genotypes
Description: anomaly in the amount of a thyroid hormone that regulates growth and development, controls some metabolic processes and body temperature, and negatively regulates secretion of thyrotropin by the pituitary gland
Identifier: MP:0005472
Synonyms: abnormal T3 level
Parent terms: is a abnormal amino acid level; is a abnormal thyroid hormone level
Child terms with annotated genes: decreased triiodothyronine level (24); increased triiodothyronine level (13); abnormal circulating triiodothyronine level (29)

Genes whose perturbation gives this phenotype (4):
- Crym (crystallin, mu): Crym<tm1Sasu>/Crym<tm1Sasu> PMID:17264173
- Gpd2 (glycerol phosphate dehydrogenase 2, mitochondrial): Gpd2<tm1Tka>/Gpd2<tm1Tka> PMID:12960027
- Nr1i3 (nuclear receptor subfamily 1, group I, member 3): Nr1i3<tm1Dgen>/Nr1i3<tm1Dgen> PMID:15004031
- Slc16a2 (solute carrier family 16 (monocarboxylic acid transporters), member 2): Slc16a2<tm1Dgen>/Slc16a2<tm1Dgen> PMID:17318265; Slc16a2<tm1Dgen>/Y PMID:17318265

Further genes annotated to more specific terms (31):
4931414P19Rik Agrp Arrdc3 Ccdc6 Cpe Dio1 Dio3 Edn2 Frk Ghr Gt(ROSA)26Sor htd Igsf1 Itprid2 Med1 Ncoa1 Ncor1 Pax8 Runx2 Slc26a7 Slc5a5 Slco1c1 Smpd3 Tg Thra
Thrb Trhr Tshr Ttr Ucp1 Vipr2
